racemase and epimerase activity, acting on carbohydrates and derivatives
Drosophila melanogaster, Gene Ontology annotations

Catalysis of a reaction that alters the configuration of one or more chiral centers in a carbohydrate molecule.

Identifier: GO:0016857
Parent terms: is a racemase and epimerase activity
Child terms with annotated genes: UDP-N-acetylglucosamine 4-epimerase activity (1); UDP-glucose 4-epimerase activity (1); aldose 1-epimerase activity (4); D-ribulose-phosphate 3-epimerase activity (1); heparosan-N-sulfate-glucuronate 5-epimerase activity (1); GDP-mannose 3,5-epimerase activity (1); glucose-6-phosphate 1-epimerase activity (1)
Aspect: molecular function
Evidence codes: IEA electronic annotation

Genes annotated directly (2):
- CG10467 (uncharacterized protein): enables, IEA
- Rpe (Ribulose-5-phosphate-3-epimerase): enables, IEA

Further genes annotated to more specific terms (6):
- CG32444 (uncharacterized protein)
- CG32445 (uncharacterized protein)
- CG9008 (uncharacterized protein)
- Gale (UDP-galactose 4'-epimerase)
- Gmer (GDP-4-keto-6-deoxy-D-mannose 3,5-epimerase/4-reductase)
- Hsepi (Heparan sulfate C5-epimerase)
